Organism: Mus musculus
Source: miEAA, GO Annotations indirect mature

microRNAs (6):
- mmu-miR-201-5p
- mmu-miR-26b-5p
- mmu-miR-29a-3p
- mmu-miR-324-3p
- mmu-miR-449a-5p
- mmu-miR-7b-5p

microRNA set: sensory perception of taste (GO:0050909)
